microRNA set: AAUCAUG
Species: Rattus norvegicus
Database: miEAA, miRBase Seed family mature

microRNAs (1):
- rno-miR-96-3p
